DNA-(abasic site) binding
Escherichia coli K-12, Gene Ontology annotations

Binding to a DNA site that has neither a purine nor a pyrimidine base. Apurinic sites can form spontaneously or when DNA glycosylase removes a damaged base.

Identifier: GO:0140431
Synonyms: DNA AP site binding; DNA-(apurinic site/apyrimidinic site) binding
Parent terms: is a damaged DNA binding
Aspect: molecular function
Evidence codes: IBA biological aspect of ancestor

Genes annotated directly (1):
- yedK (genome maintenance protein): enables, IBA
